# longitudinal intestinal visceral muscle fiber

Organism: Drosophila melanogaster
Source: FlyBase phenotype annotations (phenotypic class, or the anatomical structure affected)

Longitudinal fiber of the intestinal visceral muscle.

Genes whose perturbation gives this phenotype (5):
- AMPKalpha (AMP-activated protein kinase alpha subunit): AMPKα<Δ39> PMID:20478298
- byn (brachyenteron): byn<5> PMID:10457009
- Chsy (Chondroitin sulfate synthase): Chsy<2> PMID:40343906
- HLH54F (HLH54F): HLH54F<Δ598> PMID:20736287; HLH54F<S1750> PMID:20736287
- htl (heartless): htl<AB42> (embryonic stage 13) PMID:15366011

Identifier: FBbt:00005071
Synonyms: longitudinal visceral muscle fibers
Parent terms: is a visceral muscle fiber
